testosterone dehydrogenase (NAD+) activity
Sus scrofa, Gene Ontology annotations

Catalysis of the reaction: testosterone + NAD+ = androst-4-ene-3,17-dione + NADH.

Identifier: GO:0047035
Synonyms: testosterone 17-beta-dehydrogenase (NAD+) activity; testosterone 17b-dehydrogenase activity
Parent terms: is a 17-beta-hydroxysteroid dehydrogenase (NAD+) activity
Aspect: molecular function
Evidence codes: IBA biological aspect of ancestor; IEA electronic annotation

Genes annotated directly (5):
- HSD17B6 (hydroxysteroid 17-beta dehydrogenase 6): enables, IEA
- DHRS9 (dehydrogenase/reductase 9): enables, IBA; IEA
- HSD17B10 (hydroxysteroid 17-beta dehydrogenase 10): enables, IEA
- HSD17B8 (hydroxysteroid 17-beta dehydrogenase 8): enables, IEA
- HSD17B2 (hydroxysteroid 17-beta dehydrogenase 2): enables, IBA; IEA
